Organism: Homo sapiens
Source: DSigDB
Evidence: approved drug, ChEMBL activity

Targets (18):
- BAZ2B (bromodomain adjacent to zinc finger domain 2B): Potency 44668.4 nM
- CYP3A4 (cytochrome P450 family 3 subfamily A member 4): Potency 2511.9 nM
- NR3C1 (nuclear receptor subfamily 3 group C member 1): Potency 39810.7 nM
- RXRA (retinoid X receptor alpha): Potency 25118.9 nM
- P4HB (prolyl 4-hydroxylase subunit beta): AC50 45260.0 nM
- GMNN (geminin DNA replication inhibitor): Potency 11220.2 nM
- GBA1 (glucosylceramidase beta 1): Potency 10000.0 nM
- UBE2N (ubiquitin conjugating enzyme E2 N): IC50 14164.0 nM; IC50 17531.0 nM
- KCNH2 (potassium voltage-gated channel subfamily H member 2): Potency 12589.3 nM
- IDH1 (isocitrate dehydrogenase (NADP(+)) 1): Potency 18356.4 nM; Potency 20596.2 nM
- MAPT (microtubule associated protein tau): Potency 12589.3 nM; Potency 14125.4 nM
- NR1H4 (nuclear receptor subfamily 1 group H member 4): Potency 44668.4 nM
- ALDH1A1 (aldehyde dehydrogenase 1 family member A1): Potency 2818.4 nM; Potency 3548.1 nM
- MPHOSPH8 (M-phase phosphoprotein 8): Potency 19952.6 nM
- PPARG (peroxisome proliferator activated receptor gamma): Potency 39810.7 nM
- HSD17B10 (hydroxysteroid 17-beta dehydrogenase 10): Potency 10000.0 nM
- EHMT2 (euchromatic histone lysine methyltransferase 2): Potency 22387.2 nM
- KDM4A (lysine demethylase 4A): Potency 56234.1 nM; Potency 39810.7 nM

Compound: RALOXIFENE HYDROCHLORIDE
